SLC38A4
Homo sapiens, miEAA, miRTarBase mature

microRNAs (16):
hsa-miR-6783-5p, hsa-miR-1207-5p, hsa-miR-1255b-5p, hsa-miR-4784, hsa-miR-139-3p, hsa-miR-3153, hsa-miR-335-5p, hsa-miR-6739-5p, hsa-miR-6722-3p, hsa-miR-6733-5p, hsa-miR-4689, hsa-miR-3150b-3p, hsa-miR-1909-3p, hsa-miR-6858-5p, hsa-miR-4763-3p, hsa-miR-1255a
